Compound: PD225895
Species: Homo sapiens
Database: Probes & Drugs

Targets (7):
- ALOX15 (arachidonate 15-lipoxygenase): biochemical pActivity 4.7
- CYP1A2 (cytochrome P450 family 1 subfamily A member 2): biochemical pActivity 4.6
- MAPK1 (mitogen-activated protein kinase 1): biochemical pActivity 4.9
- CYP2C19 (cytochrome P450 family 2 subfamily C member 19): biochemical pActivity 4.9
- CYP2C9 (cytochrome P450 family 2 subfamily C member 9): biochemical pActivity 5.25
- HPGD (15-hydroxyprostaglandin dehydrogenase): biochemical pActivity 4.65
- CYP3A4 (cytochrome P450 family 3 subfamily A member 4): biochemical pActivity 5.8
